Organism: Homo sapiens
Source: miEAA, GO Annotations indirect mature

microRNAs (91):
- hsa-miR-4741
- hsa-miR-577
- hsa-miR-200c-3p
- hsa-miR-128-2-5p
- hsa-miR-6769b-3p
- hsa-miR-504-5p
- hsa-miR-1233-5p
- hsa-miR-6762-5p
- hsa-miR-3934-5p
- hsa-miR-6877-5p
- hsa-miR-6881-5p
- hsa-miR-3183
- hsa-miR-4675
- hsa-miR-200b-5p
- hsa-miR-483-3p
- hsa-miR-4520-3p
- hsa-miR-4640-5p
- hsa-miR-6509-5p
- hsa-miR-128-1-5p
- hsa-miR-6769b-5p
- hsa-miR-4753-5p
- hsa-miR-3936
- hsa-miR-3187-3p
- hsa-miR-4529-5p
- hsa-miR-6800-3p
- hsa-miR-155-5p
- hsa-miR-6847-5p
- hsa-miR-548ac
- hsa-miR-3646
- hsa-miR-4517
- hsa-miR-6769a-5p
- hsa-miR-146a-5p
- hsa-miR-4519
- hsa-miR-4723-3p
- hsa-miR-375-3p
- hsa-miR-92a-2-5p
- hsa-miR-548d-3p
- hsa-miR-1304-3p
- hsa-miR-133a-5p
- hsa-miR-764
- hsa-miR-607
- hsa-miR-4726-5p
- hsa-miR-548h-3p
- hsa-miR-6508-3p
- hsa-miR-101-3p
- hsa-miR-4446-3p
- hsa-miR-331-5p
- hsa-miR-541-3p
- hsa-miR-490-3p
- hsa-miR-654-5p
- hsa-miR-5583-3p
- hsa-miR-2278
- hsa-miR-4779
- hsa-miR-221-3p
- hsa-miR-218-5p
- hsa-miR-592
- hsa-miR-504-3p
- hsa-miR-340-5p
- hsa-miR-4456
- hsa-miR-6845-5p
- hsa-miR-6778-5p
- hsa-miR-4520-2-3p
- hsa-miR-483-5p
- hsa-miR-1227-5p
- hsa-miR-124-3p
- hsa-miR-3678-3p
- hsa-miR-4725-5p
- hsa-miR-4722-5p
- hsa-miR-2054
- hsa-miR-1252-3p
- hsa-miR-4687-3p
- hsa-miR-125a-3p
- hsa-miR-6499-3p
- hsa-miR-6733-3p
- hsa-miR-7110-3p
- hsa-miR-6768-3p
- hsa-miR-133b
- hsa-miR-2467-3p
- hsa-miR-122-5p
- hsa-miR-4721
- hsa-miR-146b-5p
- hsa-miR-548bb-3p
- hsa-miR-597-5p
- hsa-miR-200b-3p
- hsa-miR-3613-3p
- hsa-miR-185-5p
- hsa-miR-320c
- hsa-miR-6816-3p
- hsa-miR-31-3p
- hsa-miR-31-5p
- hsa-miR-548z

microRNA set: regulation of modification of postsynaptic actin cytoskeleton (GO:1905274)
